# presumptive embryonic salivary gland

Organism: Drosophila melanogaster
Source: Alliance of Genome Resources curated wild-type expression
Further genes annotated only to more specific terms: 363

The sum of the primordia in the embryo that will contribute to the embryonic/larval salivary gland. It is ectodermal in origin.

Genes expressed here (35):
- 18w (18 wheeler): (embryonic stage 12, RNA in situ) PMID:17512518; (embryonic stage 11, RNA in situ) PMID:17512518
- Amph (Amphiphysin): (embryonic stage 16, immunohistochemistry) PMID:11748137; (embryonic stage 15, immunohistochemistry) PMID:11748137
- Bx (Beadex): (embryonic stage 11, in situ reporter) PMID:11290719; (embryonic stage 13, in situ reporter) PMID:11290719; 8 more
- Calr (Calreticulin): (embryonic stage 15, RNA in situ) PMID:14508319
- CHES-1-like (Checkpoint suppressor 1-like): (embryonic stage 12, RNA in situ) PMID:14745961; (embryonic stage 10, RNA in situ) PMID:14745961; 1 more
- CrebA (Cyclic-AMP response element binding protein A): (embryonic stage, in situ reporter) PMID:7900989; (embryonic stage 11, immunohistochemistry) PMID:12729556; 1 more
- Damm (Death associated molecule related to Mch2 caspase): (embryonic stage 17, RNA in situ) PMID:11337486; (embryonic stage 14, RNA in situ) PMID:11337486; 2 more
- Evi5 (Ecotropic viral integration site 5): (embryonic stage 13, RNA in situ) PMID:15304339; (embryonic stage 12, RNA in situ) PMID:15304339; 4 more
- fkh (fork head): (embryonic stage 15, in situ reporter) PMID:10625560; (embryonic stage 16, in situ reporter) PMID:10625560; 3 more
- Hr3 (Hormone receptor 3): (embryonic stage 15, immunohistochemistry) PMID:9165123; (embryonic stage 16, immunohistochemistry) PMID:9165123; 1 more
- Irk1 (Inwardly rectifying potassium channel 1): (embryonic stage 17, RNA in situ) PMID:12128223; (embryonic stage 15, RNA in situ) PMID:12128223; 5 more
- KdelR (KDEL receptor): (embryonic stage 15, in situ reporter) PMID:24204897; (embryonic stage 15, RNA in situ) PMID:24204897; 12 more
- Manf (Mesencephalic astrocyte-derived neurotrophic factor): (embryonic stage 12, RNA in situ) PMID:19164766; (embryonic stage 12, immunohistochemistry) PMID:19164766
- mew (multiple edematous wings): (embryonic stage 11, RNA in situ) PMID:12729556; (embryonic stage 12, RNA in situ) PMID:12729556
- Mnt (Mnt): (embryonic stage 12, immunohistochemistry) PMID:16055719; (dorsal closure stage, immunohistochemistry) PMID:16055719; 5 more
- p24-1 (p24-related-1): (embryonic stage 14, RNA in situ) PMID:15901661; (embryonic stage 13, RNA in situ) PMID:15901661
- PH4alphaSG1 (prolyl-4-hydroxylase-alpha SG1): (embryonic stage 16, immunohistochemistry) PMID:15901661; (embryonic stage 15, immunohistochemistry) PMID:15901661; 1 more
- pip (pipe): (embryonic stage 15, RNA in situ) PMID:11169845; (embryonic stage 14, RNA in situ) PMID:11169845; 2 more
- ps (pasilla): (embryonic stage 13, immunohistochemistry) PMID:15901661; (embryonic stage 14, immunohistochemistry) PMID:15901661
- Pvf1 (PDGF- and VEGF-related factor 1): (embryonic stage 11, RNA in situ) PMID:11955438; (late extended germ band stage, RNA in situ) PMID:11955438; 5 more
- retn (retained): (embryonic stage, immunohistochemistry) PMID:12798300
- scb (scab): (embryonic stage 11, RNA in situ) PMID:12729556; (embryonic stage 13, RNA in situ) PMID:12729556; 3 more
- Sec13 (Secretory 13): (embryonic stage 14, RNA in situ) PMID:15901661; (embryonic stage 13, RNA in situ) PMID:15901661
- Sec61beta (Sec61 beta subunit): (embryonic stage 14, RNA in situ) PMID:15901661; (embryonic stage 13, RNA in situ) PMID:15901661
- Ser (Serrate): (embryonic stage, RNA in situ) PMID:12798300
- SiaT (Sialyltransferase): (embryonic stage, RNA in situ)
- slbo (slow border cells): (embryonic stage 16, RNA in situ) PMID:1459454; (embryonic stage 15, RNA in situ) PMID:1459454; 2 more
- slmo (slowmo): (embryonic stage 17, RNA in situ) PMID:14673704; (embryonic stage 16, RNA in situ) PMID:14673704
- Spp (Signal peptide peptidase): (embryonic stage 16, RNA in situ) PMID:15716490; (embryonic stage 17, RNA in situ) PMID:15716490
- Srp54k (Signal recognition particle 54k): (embryonic stage 14, RNA in situ) PMID:15901661; (embryonic stage 13, RNA in situ) PMID:15901661
- SrpRalpha (Signal recognition particle receptor alpha): (embryonic stage 14, RNA in situ) PMID:15901661; (embryonic stage 13, RNA in situ) PMID:15901661
- Tapdelta (Translocon-associated protein delta): (embryonic stage 13, RNA in situ) PMID:15901661; (embryonic stage 14, RNA in situ) PMID:15901661
- trh (trachealess): (embryonic stage, RNA in situ) PMID:12798300; (embryonic stage 11, RNA in situ) PMID:21963537
- Trp1 (Translocation protein 1): (embryonic stage 14, RNA in situ) PMID:15901661; (embryonic stage 13, RNA in situ) PMID:15901661
- zetaCOP (Coat Protein (coatomer) zeta): (embryonic stage 14, RNA in situ) PMID:15901661; (embryonic stage 13, RNA in situ) PMID:15901661

Identifier: FBbt:00005620
Synonyms: salivary gland primordia; salivary gland primordium
Parent terms: is a disconnected anatomical group; is a ectodermal derivative; part of embryo
Child terms with annotated genes: salivary gland body primordium (337); salivary gland duct primordium (20); embryonic salivary gland duct (58); salivary gland common duct primordium (1)
